Organism: Danio rerio
Source: FishEnrichr library Phenotype GeneRIF Predicted zscore
Set type: genes predicted for the term from their co-expression with genes already linked to it

Genes (91):
frem1b wls dtnba mmp15b myo18ab col18a1a kdr nrarpa ism1 gli2a ptch2 adgra2 nr2e1 greb1 boc dusp6 ajuba aqp8a.1 vangl2 gata5 lamb1a mdka fzd7a rock2a vgll4b
dlc yap1 akt2 kdm6ba krt8 ybx1 myh10 kdrl frem3 meis3 cemip2 flncb sele fras1 fgfr1a col4a5 lama1 neurog1 vclb gpc4 ephb4a smo dld lama5 jam3b
foxc1a gli2b trpv4 fbn3 smarca4a unc45b col4a6 heg1 hmcn2 dla cdh5 cav1 nr2f1a pard6gb meis1b epha4a ewsr1a fgfr2 bmp10 macf1a gas6 prtgb fzd2 angptl2b cdh2
efnb2b flt1 hoxd4a sptan1 tbx20 zeb1b wnt5b cdon dag1 ephb4b lfng cxcl12b gli1 igf2bp1 amotl2a plod1a

Set: somite 20
